# ZNF879 (zinc finger protein 879)

Organism: Homo sapiens
Source: ChEA3, GTEx co-expression library
Content: the 300 genes whose expression follows the factor's most closely across GTEx samples

Co-expressed genes (300):
ZNF420, ZNF132, MTNAP1, THAP1, GIN1, WDCP, ICE1, ZNF502, ZNF181, ZNF112, ZKSCAN5, ZNF614, FERRY3, ZFP37, ERCC4, ZNF527, TRIM32, ZSCAN21, TIGD7, ZNF197, ZNF518B, ZNF582, ZNF354C, ZNF790, ZNF585A,
PYGO1, ZNF175, ZBED8L, ZNF547, UBFD1, RPAP2, ZNF555, CCDC127, SIRT4, ZNF583, CASP8AP2, ZNF623, ZNF501, CLOCK, ZRANB1, ZNF549, ZKSCAN8P1, ASNSD1, C10orf88, GPATCH8, NAA30, ZNF565, RPRD2, ARL14EP, ZKSCAN2,
HEATR6, ZNF569, ARMC8, KANSL2, MGA, ZNF507, SENP8, FAN1, SNRNP48, ZNF285, ZNF510, CNOT4, ZNF32-AS2, ZNF594, ZIK1, ZC3HC1, ZNF70, TAF5, TRMT1L, LYSMD1, THAP9, OBI1, ZFP30, VPS37A, FAM222B,
THAP6, MSH4, NEK9, ZNF253, ZNF239, ZNF283, MTERF3, ZFP2, C11orf68, BOD1, TAF3, DNAAF10, ANKRD26, PEX12, POPDC1-AS1, ZNF566, CUL2, LIPT1, ZNF17, JRK, CDH15, UBE3A, ZSCAN9, TEFM, ZSCAN26,
YAE1, DHX29, TSTD2, ZNF71, ZNF772, POLR3F, ZFP3, NCOA5, ZSCAN20, HMGN3-AS1, C19orf44, UPF2, KPNA3, MTO1, HCG11, ZNF593, OSGEPL1, TUBGCP4, TRMT5, ZNF286B, CLIP1, MYNN, ZNF41, RIOK2, ZNF425,
GDNF-AS1, TAF7, TTF1, ZNF579, ZC3H10, ZNF461, ZNF302, LINC00662, ZNF568, BAZ1B, VN1R1, PTCD1, UBE3B, E2F6, TUT4, ESCO1, CGRRF1, ZNF225, SNHG21, RBM41, DNAJC24, NKAPD1, TRMT61B, DNAJC21, ZNF202,
PAXIP1, ZNF567, MED20, ZFYVE9, PRIMPOL, SP4, ERCC6L2-AS1, ZYG11B, TRIM68, ZBTB26, DNAJC28, TUBA8, PCDHGA1, ZNF585B, ZBTB6, CSDE1, USP45, GID4, ZNF605, RPAP3, RPP14, CEP63, ALKBH8, KPNA1, ZNF337,
DPF3, TYW2, ZNF235, IPO7, ABCF2, ATF1, PCGF6, POPDC1, ZNF485, TAF4, USP24, KAT14, RP9, CCDC66, CUL5, FXR1, KPNA4, ARIH2, ZCCHC4, RBFADN, ZNF596, RNF20, METTL22, ZBTB38, ZNF843,
MORC2, ZNF174, GNPAT, TBCE, DGCR8, SMG1, TIMM44, FBXO11, VEZF1, PHF20, ZNF347, MTOR, C22orf39, TTC33, FAM133B, ZNF644, ZNF671, ZFPM2, PARS2, ZNF776, KBTBD4, DET1, USF3, MSANTD4, ZNF891,
TPRKB, BRF2, LINC01719, CMIP, UBE3C, MAST2, ZBTB41, RRP15, NMRAL1, KCNJ12, AP4E1, DPH3, MEMO1, MIR4458HG, RPP38, ANKRD28, KLHL11, EFR3A, ZNF322, RBM18, ZSWIM1, PAIP1, ZNF768, ZFP82, GTPBP8,
ZNF32, SIX4, MKRN2, KLHL27, ZSCAN30, ZNF542P, ZNF35, PRKAR2A, OTUD4, EPC2, ZNF778, PDCD2L, GEMIN6, ABCB6, RNF146, CBLL1, ZNF30, CDC5L, PPID, LINC02693, CRNKL1, GLMN, MAP3K20, ENTREP3, TAF6,
MAP4K3, SPTB, TUBD1, FOXD4, HERC2, PFKL, PKNOX1, KIAA1614, ZNG1B, FXR2, DNAJC9, LARS1, BIVM, HIF1AN, CHCHD4, ZNF491, GTPBP10, TSEN2, REXO4, ZNF32-AS1, KPNA6, RAD1, ZNF576, RUNX1T1, ZCCHC10
